microRNA set: negative regulation of DNA-templated transcription (GO:0045892)
Species: Rattus norvegicus
Database: miEAA, GO Annotations indirect mature

microRNAs (44):
rno-let-7d-3p rno-miR-1-3p rno-miR-101a-3p rno-miR-106b-5p rno-miR-127-3p rno-miR-132-3p rno-miR-133a-3p rno-miR-135a-5p rno-miR-138-5p rno-miR-140-5p rno-miR-146a-5p rno-miR-146b-5p rno-miR-17-5p rno-miR-181a-5p rno-miR-182 rno-miR-199a-5p rno-miR-19b-3p rno-miR-200a-3p rno-miR-200b-3p rno-miR-200c-3p rno-miR-203a-3p rno-miR-21-5p rno-miR-221-3p rno-miR-222-3p rno-miR-24-3p
rno-miR-27a-3p rno-miR-27a-5p rno-miR-29a-3p rno-miR-29b-3p rno-miR-30a-5p rno-miR-30b-5p rno-miR-30c-5p rno-miR-34a-3p rno-miR-34a-5p rno-miR-351-3p rno-miR-375-3p rno-miR-429 rno-miR-450a-5p rno-miR-499-5p rno-miR-503-5p rno-miR-7a-5p rno-miR-7b rno-miR-93-5p rno-miR-9a-5p
